Organism: Caenorhabditis elegans
Source: Gene Ontology annotations
Aspect: biological process
Evidence codes: IBA biological aspect of ancestor; IEA electronic annotation; IGI genetic interaction; IMP mutant phenotype

Genes annotated directly (20):
- cav-1 (Caveolin;Caveolin-1): involved in, IMP PMID:10559886
- cdc-25.1 (M-phase inducer phosphatase cdc-25.1): involved in, IMP PMID:9918692
- cdk-1 (Cyclin-dependent kinase 1): involved in, IMP PMID:10207147
- cpb-1 (Cytoplasmic polyadenylation element-binding protein 1): involved in, IMP PMID:11040214
- cya-1 (G2/mitotic-specific cyclin-A1): involved in, IMP (happens during embryo development) PMID:17115027
- cyb-2.2 (Cyclin N-terminal domain-containing protein): involved in, IMP (happens during embryo development) PMID:17115027
- cyb-3 (G2/mitotic-specific cyclin-B3): involved in, IMP PMID:17021038
- dpff-1 (Zinc finger protein dpff-1): involved in, IMP PMID:28940692
- elac-2 (Zinc phosphodiesterase ELAC protein 2 homolog;ribonuclease Z): involved in, IMP PMID:14729485
- him-6 (RecQ-like DNA helicase blm-1): involved in, IGI with top-3A PMID:11856370
- ksr-2 (Kinase suppressor of Ras B): involved in, IMP PMID:11882296
- meic-1 (Gamma-tubulin complex component): involved in, IEA
- mog-3 (Pre-mRNA-splicing factor CWC25 homolog): involved in, IGI with gld-3 PMID:20478293
- par-5 (14-3-3 domain-containing protein;14-3-3-like protein 1): involved in, IMP PMID:11784094
- pph-4.1 (Serine/threonine-protein phosphatase 4 catalytic subunit 1): involved in, IMP PMID:25340746
- rec-8 (Meiotic recombination protein rec-8): involved in, IMP PMID:11390355
- scc-1 (Sister chromatid cohesion protein 1): involved in, IMP PMID:11390355
- spo-11 (DNA topoisomerase (ATP-hydrolyzing);Meiotic recombination protein spo-11): involved in, IMP PMID:12684824
- tac-1 (Transforming acid coiled-coil-containing protein 1): involved in, IMP PMID:12956950
- zyg-11 (Early embryogenesis protein zyg-11): involved in, IMP PMID:2325632

Genes annotated directly: involved in, IBA (6):
R03H10.6 rpa-1 wee-1.1 wee-1.3 gip-1 R03H10.7

Further genes annotated to more specific terms (152):
ZK430.5, F35H10.5, cul-2, him-17, htp-2, htp-1, zyg-9, xpf-1, mre-11, mcm-4, R06C7.2, brc-1, lem-3, mix-1, cyk-4, rbx-1, oma-2, smz-2, klc-2, top-2, spch-1, aspm-1, apc-1, htp-3, mcm-6,
ppfr-1, kle-2, rfs-1, air-2, oma-1, csc-1, top-3A, eri-1, him-18, R05D3.12, kca-1, syp-4, hcp-1, cin-4, act-2, smc-5, gskl-1, tbg-1, rmh-2, him-14, mus-81, dpy-26, ani-1, rde-3, rack-1,
T16G12.7, fzy-1, dpy-28, scc-3, emb-30, F25B3.4, cosa-1, lin-5, rec-1, tbb-2, him-10, hcp-2, syp-2, nmad-1, eme-1, mcm-2, bub-1, mcm-3, C09H5.7, hcp-6, him-8, knl-1, rad-50, unc-116, spe-6,
brc-2, Y48E1C.1, klp-19, rmh-1, kgb-1, atx-2, pam-1, elc-1, dog-1, gcna-1, cyp-31A2, let-92, gsp-4, rde-2, smc-4, mrg-1, zhp-3, szy-20, cls-2, gsp-3, zim-1, him-19, zhp-4, smz-1, bub-3,
klp-18, capg-1, egg-4, klp-7, zhp-1, zhp-2, cmd-1, mcm-5, lis-1, fcd-2, rad-51, zim-3, mcm-7, spd-3, syp-3, egg-5, pph-1, ZK354.9, rad-54.B, apc-11, mek-1, sep-1, mei-1, msh-5, helq-1,
ify-1, puf-8, F52H3.6, plk-1, him-3, pch-2, ima-3, rad-54.L, cep-1, slx-1, klc-1, syp-5, cyp-31A3, capg-2, scc-2, mei-2, him-5, atl-1, gei-17, zim-2, rmif-2, zen-4, egg-3, mlc-4, dhc-1,
pzf-1, cdc-14

GO term: meiotic cell cycle
Progression through the phases of the meiotic cell cycle, in which canonically a cell replicates to produce four offspring with half the chromosomal content of the progenitor cell via two nuclear divisions.
Identifier: GO:0051321
Parent terms: is a cell cycle; is a reproductive process; part of sexual reproduction
Child terms with annotated genes: meiotic cell cycle process (162)
